Organism: Rattus norvegicus
Source: miEAA, miRWalk GO mature

microRNAs (7):
rno-let-7d-5p, rno-miR-124-3p, rno-miR-134-5p, rno-miR-150-5p, rno-miR-290, rno-miR-342-3p, rno-miR-376b-5p

microRNA set: GO0050890 cognition
